Regulon: bZIP3 binding targets (part 2 of 2)
Species: Arabidopsis thaliana
Database: Plant Cistrome DAP-seq (O'Malley et al. 2016)
Family: bZIP
Product: basic leucine-zipper 3
GEO sample: GSM1925797
Assay: DAP-seq on native, methylated leaf genomic DNA
Peaks: 8295
Target rule: peak summit from 1,000 bp upstream to 200 bp downstream of the gene start

Genes with a peak near their start, continued:
AT4G38480, AT3G13670, NAMT1, AT4G33540, AT2G18370, DGAT3, AT4G19190, AT3G04820, PIF4, AT3G03160, AT3G49220, VAMP712, AT1G69480, AT5G58800, BRG3, AT3G42380, EIF4B2, ABCA9, PHT1;3, AT2G29880, AT1G21440, TAF14, AT1G20515, AT1G59950, AT3G51530,
AT5G66650, NOL, AT4G14730, APK2B, AT2G19410, LBD1, AT4G14720, CESA10, ETP1, ROPGEF1, IRX14, AT1G76240, AT4G12700, AT5G65360, AT1G16870, AT1G53950, AT1G14020, AT1G22810, AT3G15180, MPK20, AT4G14310, VPS41, AT5G52220, AT3G10200, AT4G23882,
AT3G05460, ORA47, AT5G54240, SK13, AT3G51730, DGD1, NAC019, DJ1B, AT1G09310, AT4G19550, MYBC1, CHI, AT4G24480, AT3G58900, AT3G22220, AT3G06570, SK20, ITPK1, AT3G51250, SEX4, RLP16, AT3G26935, AT5G66568, AT5G02950, AT1G54860,
AtLEA4-1, AT5G15910, AT2G44580, AT4G16155, AT5G53820, NDF5, GTE7, AT4G11350, COR15A, AKR2, IKU1, AT1G17630, AT1G16500, AT1G53010, ABC4, HSL1, AIRP2, AT2G27480, HAI2, AT3G04250, AT4G14490, BRCA2(IV), AT5G39535, GATA7, CHR17,
AT5G19970, HTA7, AT4G23050, AT3G22053, IWS1, AT4G03010, AT3G57020, AT5G02970, AT5G02960, AT1G12990, AT5G02940, AT3G13980, AT4G11990, AT5G26990, AT3G03626, AT3G08490, AT1G07830, AT5G18450, AT3G08650, AT3G08780, AT3G15550, AT3G45750, AT2G15320, AT5G02060, AT4G28405,
AT5G40855, AT5G66052, RING, HIPP21, FD1, AT2G21360, AT1G22430, GolS1, ACR7, PSBQ-2, AT4G39838, AT2G45610, AT3G05260, AT4G29640, AT3G53294, AT1G14010, WOX13, AT3G49540, AT3G48390, TPS7, MIPS1, ARD3, AT4G29950, AT4G11175, ATP3,
AT3G09670, TTL, AUF2, GCL1, GolS6, UP6, AT5G03140, AT3G55930, ARP8, RKF3, AT4G39615, FBA5, AT5G24970, AT3G53640, AT2G25460, AT5G43240, BBX16, AT3G01060, LEA4-5, ENDO5, AT2G27330, AT4G20690, AT4G00840, AT3G11110, AT5G60350,
PER1, AT1G79160, BGLU25, AT3G22440, AT3G19274, AT1G69800, UXS3, AT2G21430, NF-YB11, AT5G64710, ACR9, AT3G61826, RIBA2, AT1G54700, PROPEP3, CIPK8, AT3G49840, AT4G03020, AT1G62420, CNGC19, AT2G12935, ASN1, AT3G27680, AT1G32410, RAP2.6,
STR18, AT3G53380, AT3G01580, AT3G02430, PD1, LYK4, AT2G44230, APS1, AT4G13010, AT3G04830, AT5G52901, SKIP1, cPT1, CALS1, AT1G51560, AT1G73860, AT3G63480, POP1, AT3G15240, CGLD27, AT5G25240, AT3G63070, AT5G03990, AT2G44920, ABA1,
AT3G56880, TBL22, AT3G22090, AT3G54000, AT1G21680, AT3G27870, IQD5, AT1G20480, AK3, AT1G61970, AT5G16110, AT5G02160, LCD, IQD22, PAO3, AT1G75760, AT4G08330, AT4G24110, AT1G77220, AT3G58060, CINV1, AT1G19530, AT3G03170, AT3G51750, ERS,
AT1G20890, APR1, PRPL28, HEMA2, CAM2, AT1G01490, YUC10, AT4G29400, DL1E, CDT1A, AT3G22100, AT4G25620, HAOX2, AT3G11470, XTH6, AT1G19310, CCB3, UBC16, AT5G05210, AT5G43540, AT4G16540, AT4G30490, AT5G59260, AT5G10745, RRTF1,
CNX3, AT2G26030, AT5G66050, FER4, AT2G37290, ACR6, AT1G27150, GAMMA CA3, AT1G53025, AT2G40480, ERD1, TOC132, BEH2, AT1G66890, AT1G74450, AT5G41050, AT5G35640, AT3G19000, ABI2, ADH1, AT3G61571, AT5G58575, ABCG16, AT3G10510, AT5G11710,
AT2G34740, AT2G37480, AT2G01920, PNC2, AT1G23205, AT3G23840, AT4G35170, AT1G52347, AT4G31115, AT5G01130, GTL1, AT3G29305, AT3G12150, AT5G25550, AT2G33680, SGR2, PUP10, AT3G50020, AT1G75810, AT4G33467, TOZ, AT5G11990, APG5, AT1G61200, ASIL1,
ALP, MIOX1, AT3G57570, AT1G27670, ATG8G, BEH3, AT4G16180, AT1G57540, AT3G01570, AT5G04885, MAPKKK13, SWEET10, AT1G48820, AT5G42050, AT1G18360, AT1G70650, AT5G35460, AT4G14900, MYB97, AT1G07500, AT5G64500, NAGK, PLAT1, AT5G53260, GTE6,
BTI3, AT4G16510, AT5G10580, LPR1, BBX29, AT3G53040, AT2G41710, AT1G21770, AT1G15175, BT5, AT5G65205, HVA22E, HMGB2, AT1G20170, GAMMA-H2AX, AT1G23710, NAC053, AT3G53170, AT5G07360, TCH3, RPI2, AT5G17795, IMPA-9, EMB2279, AT1G75740,
MIR165a, AT1G72270, AT5G49180, AT1G73980, AT1G25570, PUM23, AT1G79780, AT1G19320, SDR3, AT3G48440, HON4, AT1G19660, ORA59, SYP73, GRF13, AT4G39986, AT3G02390, MCC1, AT3G58210, MGH3, AT1G54640, AT3G47341, UBP7, CRT1b, ABCB3,
AT2G17680, AT1G09600, AT5G06865, SIP3, FBS3, ERD2, AT3G20640, ABCA11, AT1G56165, AT5G39350, AT1G19680, AT4G28380, PSY1, AT5G10190, SRS4, AT4G34360, AT5G22460, IMPL2, AT3G50845, ATZW10, AT1G03150, YSL7, AT2G41312, AT3G08670, GSTZ2,
AT5G40290, BBX28, AKN2, AT3G53670, AT1G68300, PHR1, FZL, AT5G47590, AT2G04690, AT5G45630, PIMT2, RIPK, CRL, AT3G07170, AT5G41450, MAPKKK17, AT1G16810, AT2G45630, AT2G18010, AT4G31180, AT5G10390, AT5G33421, AT4G18220, AT5G23350, AT5G47180,
PLDP2, MYB77, AT5G11870, NUDT2, AT4G03610, AT5G15190, PCL1, AT4G04690, DAW1, MBD7, AT1G54310, IMD2, ALG3, AT5G37590, NYE1, KAI2, GolS10, BAM2, AT3G17680, AT5G27470, AT1G76440, AT2G21350, SIP2, AT1G50440, RVE1,
AT1G07080, MIOX2, WOX4, BRX, AT5G01732, VTI1B, AT3G06868, AT5G39560, NMD3, AT2G47710, LAP6, AT1G52618, CDF3, AT3G14140, AT4G02940, AT5G10980, AT1G50920, AT3G07730, RABG3E, AT3G22910, UPL4, AT4G03100, AT3G11100, APE1, SBH1,
DER1, AT1G04500, MRH1, AT1G78020, AT1G19650, RABA4a, AT1G15830, AT5G52980, FIP2, AT1G21790, FMO, ACA8, FMO GS-OX1, AT1G12030, AT3G44190, AT4G02690, AT5G51150, AT3G03420, AT2G44304, SSP5, AT1G25400, NDB3, AT1G71840, AT1G28680, AT3G55573,
AT1G52220, AT5G35660, AT1G21670, AT3G08947, AT4G31340, MYB79, AT3G03410, KCS6, PSAE-1, MYB40, AT-HSFA7B, AT3G50380, AT1G16025, AT1G73570, AT1G03140, AT1G44080, AT5G50361, AT2G20390, DHDPS1, ZIP4, AT5G39920, AT3G49307, EPR1, ACX2, AT1G52510,
LEA7, AT4G02555, AT3G09470, PRR5, RPL3P, AT5G18180, EBS1, ACC2, JAC1, AT3G11395, BMY3, FBP, AT1G27050, CAP1, AT4G16660, CRF3, AT3G04040, AT3G13310, AT5G20580, AT2G30000, AT2G40420, GGT1, AFB4, AT5G62420, AT5G02580,
AT1G56180, WAKL4, AT1G22750, DTA2, AT3G13223, AT2G46850, ADF3, AT1G01940, AT2G42955, AT4G20760, AT1G19840, AT1G55820, AT2G33180, AT5G15420, LFY, UBC11, AT3G52220, SUMO5, RL3, LBD18, AT2G30100, HMGA, RPL27, PUM5, ATPC1,
AT5G64980, UBC32, AT2G41790, AT1G15180, ERF10, EXPA20, FMO GS-OX3, AT3G48820, SFH12, AT2G20670, PSAE-2, AT4G29390, EXL2, TROL, NF-YB2, AT1G21326, CIPK16, AT2G22180, LEJ2, HPR, AT1G33600, AT5G28620, AT3G16851, MPC, AT5G22470,
AT5G45480, ERF2, AT1G68430, OEP6, AT1G22600, AT2G36571, AT1G18310, AT3G02480, ZFWD1, AT5G14450, AT1G04420, AT4G09750, AT1G14205, ROC7, SPS3F, AT5G66580, AT2G40400, ACX4, PIRL4, AT3G62097, AT3G14060, AT3G10195, SPL12, NYC1, AT4G12130,
AT1G54870, SEC22, ATGSTF13, AT1G18090, AE7, AT2G03700, AT5G55505, AT3G29075, ANTR2, AT4G37220, HGO, AT1G48960, IRE1A, SMO1-2, NADP-ME3, AT5G28160, AT1G05220, AT2G13510, AT4G35710, AT1G26660, AT3G12870, AT2G24460, AT4G21260, AT1G67310, AT1G12600,
CRK3, AT5G32597, AT3G45950, AT1G55140, AT3G16175, RUG2, AT3G49140, AT5G16810, AT5G45840, AT1G03260, AT5G65130, NPR3, PYD2, TKL, AT2G31271, TPS1, CH1, GH3.3, AT3G63020, AT3G52470, ATG8B, EXPA2, AT4G17100, CDS5, SCPL49,
AT2G13450, IPK2a, ELF7, LHB1B2, SRPK4, AT3G58320, EIF4A-2, PEN3, AT5G27920, ASML2, AT1G25375, AT1G49930, CPK30, CHR4, U3D, AT1G22860, AT3G14330, AT1G56500, AT2G27340, CPR5, AT1G43580, AT5G43830, AT3G03405, AT3G57890, AT5G45200,
AT1G15290, LEA, MPK15, ASPGB1, AT5G66740, AT4G09120, AT1G03270, AT1G54850, AT2G21130, AT2G34620, AT1G74448, AT2G29628, AT2G37650, CLT3, AT1G20180, EFS, AT4G14530, AT1G09483, EC1.2, IRX9-L, AT1G76020, NAC090, NAC2, AT1G53600, AAP7,
AT1G58265, AT1G58037, ATG8E, AT1G54050, AT3G29310, AT4G15750, AT1G27470, VAG2, AT5G67170, RAD9, RPL4, PIN4, SSP4b, AT5G35450, ASIL2, ftsh7, CDF1, AT1G77992, AT5G09370, AT5G53910, PUB29, AT5G58620, AT5G07760, PSBW, NdhO,
AT1G70640, MIR777, AUR2, AT1G34420, AT5G25340, AT3G13882, AT2G42750, AT2G17590, FBA1, AAE3, ARR9, AT5G07090, LHCB6, AT3G56580, Fes1C, AT5G66770, HTA12, AT2G40640, AAPT1, AT1G18610, AT5G24060, AT5G01390, AT1G18270, BBX30, AT4G01455,
BRG2, AT1G75090, RHC1A, AT1G61370, AT1G76450, PTF1, AT5G24640, AT3G12590, PIRL9, ECIP1, ELF4-L1, HVA22B, AT1G60380, EMB3147, AT3G11680, ECHID, AT3G50690, AT4G11320, AT1G20691, AT4G08230, PI4K GAMMA 7, SD3, AT2G37870, AT5G14080, TPPF,
MBD8, ACBP1, AT5G64790, AT5G03820, AT5G08139, MAN6, AT2G17500, SIG4, AT5G65260, AT3G61290, ICK1, AT4G12680, AT2G35880, AT5G38750, ALAAT2, AT4G27657, AT2G24617, AT3G02335, AT5G14260, AT2G40310, AT5G42092, AT1G67410, AKR4C10, NTMC2T6.2, AT3G07250,
BETA-TIP, PP2CA, AT3G60310, AT3G45830, TRFL2, RPL3B, AT4G33905, AT4G40085, AT3G50860, AT5G14710, AT5G64910, AT5G24130, EXL4, AT1G80850, AT2G19400, MSH4, MYC3, AT3G18420, HCF136, CDKB1;1, AT3G45230, PHOS32, PUM18, GEA6, AT4G05070,
AT1G63880, GI, RGP2, AT2G28920, AT3G17250, PGRL1B, AT3G60540, AT5G14370, SBE2.1, AT5G65300, AT2G38660, AT3G46870, MIPS3, AT2G47780, AT4G40070, AT2G01554, ICME-LIKE2, MGT1, AT1G19000, GUN5, AT3G15220, EMB2421, TEM1, AT1G06120, AT3G18860,
AT2G38480, ABCF5, AT5G65290, EMB2766, PABN1, AT5G02435, AT4G38950, TPPE, AT2G01600, P58IPK, AT1G80380, AT3G15630, AT1G02074, AT3G10680, AT3G61560, SS4, AT3G05430, SBPASE, AT4G14600, AT1G74730, AT1G15330, BGLU28, AT2G43120, AT4G01883, PROPEP1,
ABCG7, AT5G52950, AT5G19390, AT3G08840, AT5G61670, AT2G05160, AT4G40011, NAC006, TPC1, AT5G45690, AT2G09990, AT5G51830, GH9B16, AT3G51200, IMPA-6, DHDPS2, CLC-E, AT2G29070, AT3G18362, AT3G24600, ECA4, MKK10, AT1G72030, MEF20, SCL8,
AT2G46300, AT5G01300, AT3G29230, AT5G18200, AT1G03810, EDL3, AT4G32760, AT1G19980, AT3G47020, TBL45, RBOHB, AT3G18170, ASP3, SULTR3;1, AT3G28690, GSTU9, RLP1, AT3G12502, QQS, AT3G11780, AT2G27590, PCK2, AT4G30780, TIM17-1, AT2G21720,
AT3G18350, AT4G05071, AT4G29905, AT5G54300, RALFL32, FLC, AT5G25430, AT5G19940, SHL1, AT5G39580, AT2G34250, PTAC12, AT3G29800, AT4G00700, AT3G62010, HVA22K, AT5G65925, MGT7, NAC102, AT3G05280, AT4G04260, AT1G27350, KAT2, SNRK2.3, AT1G05894,
AT1G67792, LDOX, AT2G31130, AT1G54840, AT5G55640, DAR2, GALS2, AT1G07660, AT3G56160, p24beta2, NodGS, AT5G45180, AT3G15548, XBAT33, PP2A, AT5G18460, AT5G61510, AT1G32160, AT5G66120, TBP1, AT2G31850, AT2G28200, GRF8, LPAT5, KINESIN-12B,
AT1G48100, PRR9, ABCI20, PGIP2, PLP3b, AT1G69460, AT5G59740, CRF5, PYL10, CYCD3;3, INT1, AT4G11845, SPHK2, AT3G15200, AT5G17750, MGP3, AT1G28830, DFR, AT2G15960, AT5G57655, RUP1, AT4G08876, HMGB3, AT3G52760, emb1513,
MEE31, AT5G10080, AT1G22510, TET2, AT5G61100, AT5G55135, AT1G01840, AT1G22320, OTLD1, AT5G46390, MYB31, ERD9, AT4G02550, AT1G03030, AT5G15510, SESA5, AT3G21140, AT4G22592, TIC, AT3G21781, DMC1, AT4G26240, AT1G49920, FRUCT5, AT5G49700,
CP12-1, TRFL6, CEJ1, GLX1, AT3G58440, AT4G02110, AT4G11570, AT2G29800, AT1G29870, AT5G65166, AT3G24615, SDG21, GG1, AT4G39420, AT4G00905, HSFA1E, AT1G02816, AT3G51980, AT5G53490, MAPKKK6, AT3G56020, AT4G31170, RMA2, PSBQA, AT1G19490,
AT2G03740, AT1G70590, AT3G58640, PSBR, AT3G54130, HCF109, p24delta5, AT3G09690, RAB1C, AT4G26630, AT1G70782, SAPX, AT5G02025, CID6, AT5G62998, HB17, PTAC3, RKP, AT5G64970, AT1G56045, UBC18, LIL3:2, AT1G52600, ALY2, EMB3126,
AT1G34060, SULTR1;2, AT5G06560, NAC089, AT5G44260, RSH3, ckl4, BSK3, AT4G37240, AT4G31330, SKP2A, AT4G15080, AT4G16190, ATERDJ3B, AT5G64180, AT2G43540, AT5G64850, GPX6, VHA-A2, AK-HSDH II, PRA1.A3, ALIS5, AT1G67856, AT3G08890, DHAR3,
FKF1, HTB2, ATAF2, MIOX4, PLP3a, AT2G18240, AT4G32480, AT5G22190, AT4G27560, AT3G26910, AT5G37710, AT1G48660, PSAG, AT3G16800, UNE11, AT4G33625, AT1G80910, BRM, GDAP1, HCF244, UGT78D2, ETFBETA, AT1G46840, CYP71B31, AT1G18740,
I-2, AT4G22820, AT1G23440, AT2G45820, AT1G26665, SIB2, MDAR1, PRK1, NDB2, STY8, GolS2, TBP2, AT5G53050, AT2G36145, AT4G16630, RHA2B, CAD5, AT1G23070, AT4G30620, SUVH9, AT1G01225, AT3G21460, GTE2, UGT73B4, HON5,
AT1G17615, AT1G63240, LCV2, AT3G03790, AT3G61670, PDIL1-1, AT1G61170, AT4G24530, AT5G22580, AT2G41250, NAC025, AT1G53400, AT3G10750, AT5G15845, HRD, AHL18, DDL, AT5G55950, YCF37, ACA2, PSBO1, TRE1, AT3G55840, FMO GS-OX4, HAB2,
PQL3, AT1G18900, NAC096, MYB107, PYE, AT4G28703, AT1G75620, AT5G11980, PDIL1-6, AT1G29350, AT3G06750, ACR1, AT4G19140, AT1G18335, AT4G14260, AT3G54625, AT1G72190, AT1G15800, AT4G23880, AT1G71210, AT3G14910, AT3G13510, RAD4, PLDGAMMA2, GATA19,
AT2G37190, AT3G60510, AT1G47395, AT5G39520, AT1G02670, PMSR4, AT2G39170, AT5G06755, AT4G34840, AT2G45840, ASG1, AT1G72800, AT5G09443, AT5G57790, AT1G52050, AT5G63630, ACR8, PETE1, CAB1, NF-YC9, ATP-PRT2, AT4G36820, AT2G32315, SYN2, AT5G58720,
CPK15, TSPO, AQI, AT3G19340, SAR1B, AT5G03010, GBF2, AT2G39650, ALDH5F1, MIPS2, AT3G56810, ALY1, AT4G01670, GDU4, AT1G72510, AT4G16650, ATSLY1, AT4G26810, AT3G10915, AT5G53810, ERS2, UGT73B5, TRM34, TRM5, AT3G12370,
AT5G38510, AT1G74390, AT5G28060, AT3G57970, AT1G78910, AT3G19085, AT3G24840, AT1G72410, COR314-TM2, PDS1, LHCB4.1, AT1G04560, AT59, RTFL6, AT3G27825, AT1G01890, MSD1, AT3G55540, AT2G13720, AT5G22920, TSO1, AT1G09470, AT5G14440, HCEF1, AT2G21030,
AT3G46890, UGT75B2, AT5G61830, AT1G45110, ATRAD17, AT4G15620, AT4G22265, PLPB, ABCB23, AT1G54740, AT5G39570, SHD, AT4G12170, CNI1, AT2G15690, AT2G44360, AT1G75800, AT3G03680, AT2G30230, AT3G02315, CRY3, AT1G48953, AT1G11145, PHS1, BT1,
EXPA16, GAMMA-TIP, AT3G01322, AT1G12423, AT3G16120, AT2G38000, AT4G33980, AT5G03905, AT3G16300, AT3G51220, AT5G46870, AT1G04501, PUB18, ABCI17, GSTL3, AT3G13224, AT3G51890, AT3G59052, AT3G24518, AT3G14067, AT2G18340, AT1G23200, AT1G18320, AT5G02430, AGY1,
AT4G11870, AT5G24810, PRF5, AT1G01880, PBS2, PID, AT3G15290, GATA23, WRKY35, AT5G61940, AT2G24440, AT3G11770, AT5G58150, TBL36, AT3G46450, AT3G22510, ERF4, AT2G19320, VRN5, AT5G57230, AT4G14420, SUVR4, AT3G52690, AT2G33350, KAB1,
AT3G49051, ACR11, AT1G70949, AT2G43480, XT2, AT4G33150, FLR1, CLS, ABCI18, AT3G45730, WRKY62, MBD10, AT2G05642, ABCG25, SLK1, SS1, SS3, PREP1, AT4G21010, AT2G36030, AT4G26860, STY1, AT1G80290, LBD4, CRR41,
ATTPPA, AT3G57540, AT3G21320, AT4G11180, CXIP4, EMB3101, AT5G48610, AT2G28990, AT4G28350, AT5G16500, ABCA10, CDT1B, XERO1, FIM1, SE, NET3C, AT3G47040, AT3G48940, AT2G31810, TAF11b, FUS9, ATBET12, YLS7, AS1, AT3G56570,
AT2G33640, G2484-1, AT3G19390, AT1G72020, AT1G16850, ATK1, AT5G18380, scpl17, AT1G67480, LHCA4, AT4G14740, AT1G03050, AT1G28820, CYP705A5, HTB9, AT3G03290, HXK2, RFNR2, VHP2;2, CUC1, AT3G15940, CSTF77, AT1G15045, AT2G25625, AT3G51070,
AT5G64170, AT1G70160, ATCAD4, IGMT5, MYB122, AT2G18193, AT1G70750, CYP79A4P, AT4G18030, GTE8, AT3G63460, NDT2, NEF1, AT4G05475, AT1G11230, ARP5, PGR5-LIKE A, AT5G57610, AT2G03110, AT1G68440, AT1G19330, AGL44, AT4G35080, AT1G56040, G3Pp4,
AT2G22145, EMB3120, EX1, AT5G02280, AT2G37470, HSF3, AT5G09445, RGF6, AT5G65120, AT1G28040, CAM3, AT5G02660, PIP5K6, COR27, STE1, AT5G04750, AT3G01572, RBCS1A, AT1G27480, AT2G35290, BAM1, AT1G74780, PTAC16, ATS3, AT4G14500,
VIIIA, AT5G06980, AT4G21020, AT2G21440, CBF1, AT3G56050, UMAMIT11, AT1G01240, AT2G23390, PDIL2-3, AT3G01850, AT2G28940, GDPD2, AT2G32020, AT4G16490, AT2G17850, CAB2, AT5G22788, AT5G67220, AT5G65950, AT1G14345, AT5G04000, CYP71A16, AT4G34320, AT1G12120,
BAG2, GSTU1, AT2G37240, CLA1, AT5G61190, AT1G61240, TPPG, CIPK15, AT1G62305, CIPK12, AT2G21760, ZF2, ENODL16, AT1G73170, BEE1, AT1G03040, AT2G30820, AT4G35670, AT5G58570, ABCI21, AT3G15250, KIN10, AT4G19480, AT5G43770, AT1G51405,
AT3G17520, MCCA, AT5G01850, RLP26, UGT84A2, AT4G18150, AT2G32415, AT1G77290, TIR1, AT4G30830, AT1G73160, AT4G25580, ATSPO11-1, AT5G14390, SDG14, AT3G06335, AT3G09870, AT4G17560, AT1G48095, AT1G67700, AT4G37895, AT4G17540, GPX8, BBX19, PANK1,
AT1G22767, AT5G15570, AT5G17233, AT5G24820, AT2G47740, AT5G61865, AT1G15470, CDKB2;2, AT5G05330, AT2G47660, Tic62, EXPA9, RECA2, AGL91, NF-YC2, AT3G03150, AT1G15165, AT2G35795, AT4G06688, AT4G05470, TET3, BBD1, AT4G18090, AT5G51880, PSBO2,
UMAMIT36, AT5G55040, scpl20, BBX10, AT1G08170, AT5G02440, AT4G01328, AT5G14500, AT5G45700, TIP3;1, AT4G19420, AT3G48800, BCDH BETA1, AT2G01300, AT3G52230, AT4G16060, AT1G07280, GTE3, HDR, AT2G34460, FUT4, AT5G24980, AT3G21600, AT1G04140, AT1G77280,
AT2G42910, AT1G62181, MAKR6, HSFA7A, AT4G31150, AT5G15950, OTP81, UPF3, CCP1, AT5G19930, AT4G13840, BI1, AT3G59580, AT1G57600, BGLU43, AT5G51730, AT5G43100, AT5G18740, AT4G09840, SDG11, AT4G19800, GFAT, AT1G49952, AT4G10730, AT3G26360,
AT4G28140, AT3G58140, AT5G66910, AT1G80570, MT1A, ARA12, AT4G19980, ATG2, AT3G56360, AT1G75530, PFI, AT3G09540, A/N-InvC, RHD1, SEP2, AT5G03320, ASG4, LEA18, NHD1, PRS2, ZIP7, AT1G28640, AT3G50751, SK5, AT2G04845,
AT3G15450, AT5G42690, AT1G03440, GPX5, AT4G11210, GATL2, POR C, AT3G45820, AT3G05193, MIR158b, FRS6, MRL7-L, EMB1968, GMI1, FUT3, BIP3, AT1G68620, RD20, AT5G57760, AT5G02220, HAE, AT1G10350, CKX5, AT1G14490
